# ITGA11

Organism: Homo sapiens
Source: Harmonizome dataset Pathway Commons Protein-Protein Interactions
Set type: interacting protein
Association: protein-protein associations from low-throughput or high-throughput protein-protein interaction data
Measurement: association by data aggregation

integrin, alpha 11. This gene encodes an alpha integrin. Integrins are heterodimeric integral membrane proteins composed of an alpha chain and a beta chain. This protein contains an I domain, is expressed in muscle tissue, dimerizes with beta 1 integrin in vitro, and appears to bind collagen in this form. Therefore, the protein may be involved in attaching muscle tissue to the extracellular matrix. Alternative transcriptional splice variants have been found for this gene, but their biological validity is not determined. [provided by RefSeq, Jul 2008] (NCBI Entrez Gene Database, 22801)

Genes (171):
ACTB, ALB, ALDOA, ANGPT2, ANKAR, ANXA2, ARF6, ASPH, ATP1A1, ATP5F1A, ATP6V1G2, BOLA2, BPNT1, CAB39, CALB1, CALCOCO2, CALM1, CALU, CDIPT, CEP290, CKB, CKM, CKMT1A, CNTNAP2, CPLX1,
CRISPLD2, DCD, DDAH1, DNAJA1, DNM1, DPYSL2, DRC4, DSG1, DSP, DTD1, DYNLL1, ECH1, EEF1A1, EIF5A, EMD, ENO3, ERC2, EXOC1, EXOC4, FAR1, FBXO2, FH, FLG2, FLNA, FLNC,
FSCN1, FYCO1, FYN, GAPDH, GDI1, GDI2, GEMIN2, GEMIN4, GNAI1, GPC4, GRB10, GRIA1, GRIA2, GRIA3, GRIA4, GSTM1, GUK1, HADHA, HADHB, HBA2, HIRIP3, HNRNPA2B1, HNRNPF, HRNR, HSP90AA1,
HSPA5, HSPA6, HSPA8, HSPA9, HSPB1, IGHG1, IQCB1, IQGAP3, ITGB1, LDHAL6A, LOX, LPCAT2, LTN1, MAG, MAP1B, MAPRE1, MDH1, MRPL16, MSR1, MYH9, MYO1C, NAP1L1, NEFM, NUDT3, NUP188,
OXCT1, PAFAH1B1, PCP4, PCP4L1, PEA15, PEBP1, PFDN2, PGAM1, PGD, PGK1, PPP3R1, PRDX1, PRKDC, PSMA1, PSMA2, PSMA3, PSMA4, PSMA5, PSMA6, PSMA7, PSMB1, PSMB2, PSMB3, PSMB5, PSMB6,
PSMB7, PTPN11, QDPR, RAB14, RAB1A, RAB35, RAB3C, RCN2, RNH1, RRBP1, SEC16A, SERPINH1, SGPL1, SH3BGRL2, SKP1, SLC25A3, SLC5A3, SMN2, SPATA24, SQOR, STXBP1, SVOPL, SYN2, THBS1, TPI1,
TRIM21, TUBA1A, TUBA1B, TUBA1C, TUBA4A, TUBA4B, TUBB, TUBB2A, TUBB3, TUBB4B, TUBB6, TUBB8, TWF2, UBE2K, UBE2V1, UBE3B, UCHL1, VAMP2, XPOT, YBX1, YWHAB

Link: http://www.ncbi.nlm.nih.gov/gene/22801
